Organism: Homo sapiens
Source: TFLink, small-scale evidence (part 1 of 2)

Targets (245):
- SPATA2: chromatin immunoprecipitation assay, inferred by curator [GTRD, ReMap, TRED]; PMID 29126285, 27924024, 17202159
- MUC4 (mucin 4, cell surface associated): inferred by curator [TRED, TRRUST]; PMID 17202159, 29087512, 19757157, 11418607
- ETF1: chromatin immunoprecipitation assay, inferred by curator [GTRD, ReMap, TRED]; PMID 29126285, 27924024, 17202159
- PENK: chromatin immunoprecipitation assay, inferred by curator [GTRD, ReMap, TRED]; PMID 29126285, 27924024, 17202159
- XPC: chromatin immunoprecipitation assay, inferred by curator [GTRD, ReMap, TRRUST]; PMID 21507255, 29087512, 29126285, 27924024
- TINAGL1: chromatin immunoprecipitation assay, inferred by curator [GTRD, ReMap, TRED]; PMID 29126285, 27924024, 17202159
- PSEN1: chromatin immunoprecipitation assay, inferred by curator [GTRD, ReMap, TRED, TRRUST]; PMID 29126285, 27924024, 17202159, 29087512, 11116137
- MMP2 (matrix metallopeptidase 2): chromatin immunoprecipitation assay, inferred by curator [GTRD, TRRUST]; PMID 10506168, 29087512, 27924024
- ATF3 (activating transcription factor 3): chromatin immunoprecipitation assay, inferred by curator [GTRD, ReMap, TRED]; PMID 29126285, 27924024, 17202159
- PSENEN: chromatin immunoprecipitation assay, inferred by curator [GTRD, ReMap, TFactS_via_DoRothea]; PMID 22761861, 29126285, 27924024, 16449647
- SLC9A1: chromatin immunoprecipitation assay, inferred by curator [GTRD, TRED]; PMID 27924024, 17202159
- ADRA1D: chromatin immunoprecipitation assay, inferred by curator [GTRD, ReMap, TRED, TRRUST]; PMID 29126285, 10520459, 27924024, 17202159, 29087512
- SRM: chromatin immunoprecipitation assay, inferred by curator [GTRD, ReMap, TRED]; PMID 29126285, 27924024, 17202159
- RUNX1: chromatin immunoprecipitation assay, inferred by curator [GTRD, TRED]; PMID 27924024, 17202159
- NR5A2: chromatin immunoprecipitation assay, inferred by curator [GTRD, ReMap, TRRUST]; PMID 18191017, 29087512, 29126285, 27924024
- SLC22A8: chromatin immunoprecipitation assay, inferred by curator [GTRD, ReMap, TRRUST]; PMID 16809478, 29087512, 29126285, 27924024
- PDYN: chromatin immunoprecipitation assay, inferred by curator [GTRD, TRED]; PMID 27924024, 17202159
- STAT3: chromatin immunoprecipitation assay, inferred by curator [GTRD, ReMap, TRED]; PMID 29126285, 27924024, 17202159
- EXO1: chromatin immunoprecipitation assay, inferred by curator [GTRD, ReMap, TRED]; PMID 29126285, 27924024, 17202159
- SLC6A4 (solute carrier family 6 member 4): chromatin immunoprecipitation assay, inferred by curator [GTRD, ReMap, TRED]; PMID 29126285, 27924024, 17202159
- LORICRIN: inferred by curator [TRED]; PMID 17202159
- BDKRB2: chromatin immunoprecipitation assay, inferred by curator [GTRD, ReMap, TRRUST]; PMID 15632413, 29087512, 29126285, 27924024
- RARB: chromatin immunoprecipitation assay, inferred by curator [GTRD, ORegAnno, PAZAR, TRED]; PMID 17202159, 18971253, 27924024, 26578589
- DLD: chromatin immunoprecipitation assay, inferred by curator [GTRD, ReMap, TRED]; PMID 29126285, 27924024, 17202159
- SPP1: chromatin immunoprecipitation assay, inferred by curator [GTRD, ReMap, TFactS_via_DoRothea]; PMID 21467818, 29126285, 20587945, 22761861, 27924024, 20965237 and 1 more
- POLD2 (DNA polymerase delta 2, accessory subunit): chromatin immunoprecipitation assay, inferred by curator [GTRD, TRED, TRRUST]; PMID 17202159, 29087512, 10978529, 27924024
- MED21: chromatin immunoprecipitation assay, inferred by curator [GTRD, ReMap, TRED]; PMID 29126285, 27924024, 17202159
- CPT1A: chromatin immunoprecipitation assay, inferred by curator [GTRD, ReMap, TRED]; PMID 29126285, 27924024, 17202159
- GABPA (GA binding protein transcription factor subunit alpha): chromatin immunoprecipitation assay, inferred by curator [GTRD, TRRUST]; PMID 10585419, 29087512, 27924024
- NOS1: chromatin immunoprecipitation assay, inferred by curator [GTRD, TRED]; PMID 27924024, 17202159
- LAPTM4B: chromatin immunoprecipitation assay, inferred by curator [GTRD, TRRUST]; PMID 23469012, 29087512, 27924024
- CFTR: chromatin immunoprecipitation assay, inferred by curator [GTRD, TRED]; PMID 27924024, 17202159
- LTC4S: chromatin immunoprecipitation assay, inferred by curator [GTRD, TRED]; PMID 27924024, 17202159
- IL6: chromatin immunoprecipitation assay, inferred by curator [GTRD, TRED, TRRUST]; PMID 17202159, 27924024, 29087512, 8725624
- FOS: chromatin immunoprecipitation assay, inferred by curator [FANTOM4_via_DoRothEA, GTRD, KEGG_via_DoRothEA, ORegAnno, PAZAR, ReMap, TRED, TRRUST]; PMID 8854242, 29126285, 27899662, 12432566, 8972862, 26578589 and 7 more
- VIP: chromatin immunoprecipitation assay, inferred by curator [GTRD, ReMap, TRED, TRRUST]; PMID 1847391, 29126285, 27924024, 17202159, 29087512
- PMP22: chromatin immunoprecipitation assay, inferred by curator [GTRD, TRED]; PMID 27924024, 17202159
- DCT (dopachrome tautomerase): inferred by curator [TFactS_via_DoRothea]; PMID 1999537, 22761861
- CEBPB: chromatin immunoprecipitation assay, inferred by curator [GTRD, ReMap, TRED]; PMID 29126285, 27924024, 17202159
- PTGES: chromatin immunoprecipitation assay, inferred by curator [GTRD, ReMap, TRRUST]; PMID 29087512, 20688046, 29126285, 27924024
- UCP1: chromatin immunoprecipitation assay, inferred by curator [ReMap, TRED]; PMID 29126285, 17202159
- TNFRSF8: chromatin immunoprecipitation assay, inferred by curator [GTRD, ReMap, TRED]; PMID 29126285, 27924024, 17202159
- GNRH1: inferred by curator [TRED]; PMID 17202159
- PCK2: chromatin immunoprecipitation assay, inferred by curator [GTRD, ReMap, TRED]; PMID 29126285, 27924024, 17202159
- DIO2: chromatin immunoprecipitation assay, inferred by curator [GTRD, ORegAnno, PAZAR, ReMap, TRED]; PMID 29126285, 26578589, 18971253, 27924024, 17202159
- SRMS (src-related kinase lacking C-terminal regulatory tyrosine and N-terminal myristylation sites): inferred by curator [TRED]; PMID 17202159
- PCSK6: chromatin immunoprecipitation assay, inferred by curator [GTRD, TRED]; PMID 27924024, 17202159
- CIITA: chromatin immunoprecipitation assay, inferred by curator [FANTOM4_via_DoRothEA, GTRD, TRED]; PMID 12391222, 20211142, 16951349, 27924024, 17202159
- CDK11A: chromatin immunoprecipitation assay, inferred by curator [GTRD, ReMap, TFactS_via_DoRothea, TRED]; PMID 29126285, 22761861, 27924024, 17202159, 15087126
- TG: chromatin immunoprecipitation assay, inferred by curator [GTRD, TRED]; PMID 27924024, 17202159
- FAS: chromatin immunoprecipitation assay, inferred by curator [GTRD, ReMap, TRED]; PMID 29126285, 27924024, 17202159
- PDE4D (phosphodiesterase 4D): chromatin immunoprecipitation assay, inferred by curator [GTRD, ReMap, TRED]; PMID 29126285, 27924024, 17202159
- NPC1: chromatin immunoprecipitation assay, inferred by curator [GTRD, ReMap, TRED]; PMID 29126285, 27924024, 17202159
- CASP8 (caspase 8): chromatin immunoprecipitation assay, inferred by curator [GTRD, ReMap, TRRUST]; PMID 29087512, 18342014, 29126285, 27924024
- MC2R: chromatin immunoprecipitation assay, inferred by curator [GTRD, TRRUST]; PMID 17712720, 29087512, 27924024
- PPRC1: chromatin immunoprecipitation assay, inferred by curator [GTRD, ReMap, TRED]; PMID 29126285, 27924024, 17202159
- LYN: chromatin immunoprecipitation assay, inferred by curator [GTRD, ReMap, TRED]; PMID 29126285, 27924024, 17202159
- HLA-DQB1: inferred by curator [KEGG_via_DoRothEA, TRED, TRRUST]; PMID 17202159, 29087512, 1324879, 27899662
- REN: DNase I footprinting, chromatin immunoprecipitation assay, electrophoretic mobility shift assay, inferred by curator [GTRD, HTRI, KEGG_via_DoRothEA, ReMap, TRED]; PMID 29126285, 27899662, 8914017, 8645191, 27924024, 17202159 and 1 more
- TAT: inferred by curator [TRED]; PMID 17202159
- PTH: inferred by curator [TRED]; PMID 17202159
- PPM1D: chromatin immunoprecipitation assay, inferred by curator [GTRD, ReMap, TRRUST]; PMID 29087512, 29126285, 27924024, 19015127
- ARG1: chromatin immunoprecipitation assay, inferred by curator [GTRD, TRED]; PMID 27924024, 17202159
- EGR1: chromatin immunoprecipitation assay, inferred by curator [FANTOM4_via_DoRothEA, GTRD, ReMap, TRED]; PMID 29126285, 10753834, 20211142, 27924024, 17202159, 8065330
- RPS3A (ribosomal protein S3A): chromatin immunoprecipitation assay, inferred by curator [GTRD, ReMap, TRED]; PMID 29126285, 27924024, 17202159
- SNAI2: chromatin immunoprecipitation assay, inferred by curator [GTRD, ReMap, TRRUST]; PMID 27924024, 29087512, 29126285, 15955695
- NR4A3: chromatin immunoprecipitation assay, inferred by curator [FANTOM4_via_DoRothEA, GTRD, ReMap, TRED, TRRUST]; PMID 29126285, 20211142, 27924024, 10701778, 17202159, 29087512 and 1 more
- PTGS2: chromatin immunoprecipitation assay, inferred by curator [GTRD, ReMap, TFactS_via_DoRothea, TRED, TRRUST]; PMID 29126285, 17962194, 22919060, 22761861, 27924024, 17202159 and 1 more
- TPH1: chromatin immunoprecipitation assay, inferred by curator [GTRD, TRED]; PMID 27924024, 17202159
- IFNGR1: chromatin immunoprecipitation assay, inferred by curator [GTRD, ReMap, TRED]; PMID 29126285, 27924024, 17202159
- FLI1: chromatin immunoprecipitation assay, inferred by curator [GTRD, ReMap, TRED]; PMID 29126285, 27924024, 17202159
- NTS: chromatin immunoprecipitation assay, inferred by curator [ReMap, TRED, TRRUST]; PMID 29126285, 17202159, 29087512, 7791794
- IFNG: chromatin immunoprecipitation assay, electrophoretic mobility shift assay, inferred by curator [HTRI, TRED, TRRD_via_DoRothEA, TRRUST]; PMID 7759501, 11752324, 18641343, 15879136, 20685939, 20006311 and 4 more
- GSK3A: chromatin immunoprecipitation assay, inferred by curator [GTRD, ReMap, TRRUST]; PMID 11579131, 29087512, 29126285, 27924024
- BCL2: chromatin immunoprecipitation assay, electrophoretic mobility shift assay, inferred by curator [GTRD, HTRI, KEGG_via_DoRothEA, ReMap, TRED, TRRUST]; PMID 29126285, 27899662, 10542244, 17290286, 19626458, 27924024 and 4 more
- CTF1: chromatin immunoprecipitation assay, inferred by curator [GTRD, ReMap, TRED]; PMID 29126285, 27924024, 17202159
- STAR: chromatin immunoprecipitation assay, electrophoretic mobility shift assay, inferred by curator [GTRD, HTRI, KEGG_via_DoRothEA, ReMap]; PMID 29126285, 27899662, 27924024, 18583320, 22900683
- CCNA1: inferred by curator [TRED]; PMID 17202159
- ANGPTL4: chromatin immunoprecipitation assay, inferred by curator [GTRD, ReMap, TRED]; PMID 29126285, 27924024, 17202159
- ME2: chromatin immunoprecipitation assay, inferred by curator [GTRD, ReMap, TRED]; PMID 29126285, 27924024, 17202159
- TGFB2: chromatin immunoprecipitation assay, inferred by curator [GTRD, ReMap, TRED]; PMID 29126285, 27924024, 17202159
- BCL2L11: chromatin immunoprecipitation assay, inferred by curator [GTRD, TRRUST]; PMID 29087512, 27924024, 20367563
- BRCA1: chromatin immunoprecipitation assay, inferred by curator [GTRD, ReMap, TRED]; PMID 29126285, 27924024, 17202159
- ID2: chromatin immunoprecipitation assay, inferred by curator [GTRD, ReMap, TRED]; PMID 29126285, 27924024, 17202159
- CCN1: chromatin immunoprecipitation assay, inferred by curator [GTRD, ReMap, TRED]; PMID 29126285, 27924024, 17202159
- POLB (DNA polymerase beta): chromatin immunoprecipitation assay, inferred by curator [GTRD, ReMap, TRED]; PMID 29126285, 27924024, 17202159
- PPARA: chromatin immunoprecipitation assay, inferred by curator [GTRD, ReMap, TRED]; PMID 29126285, 27924024, 17202159
- NRAS: chromatin immunoprecipitation assay, inferred by curator [GTRD, ReMap, TRED]; PMID 29126285, 27924024, 17202159
- TOP1: chromatin immunoprecipitation assay, inferred by curator [GTRD, ReMap, TRED]; PMID 29126285, 27924024, 17202159
- FOSL1: chromatin immunoprecipitation assay, inferred by curator [FANTOM4_via_DoRothEA, GTRD, ReMap]; PMID 29126285, 27924024, 15806162, 20211142
- PDE7A (phosphodiesterase 7A): chromatin immunoprecipitation assay, inferred by curator [GTRD, ReMap, TRED]; PMID 29126285, 27924024, 17202159
- B3GAT3: chromatin immunoprecipitation assay, inferred by curator [GTRD, ReMap, TRED]; PMID 29126285, 27924024, 17202159
- AR: chromatin immunoprecipitation assay, inferred by curator [GTRD, ReMap, TRRUST]; PMID 21457548, 29126285, 29087512, 27924024, 15994978
- JUN (Jun proto-oncogene, AP-1 transcription factor subunit): chromatin immunoprecipitation assay, inferred by curator [GTRD, KEGG_via_DoRothEA, ReMap, TRED, TRRUST]; PMID 10403485, 29126285, 27899662, 8647095, 27924024, 17202159 and 1 more
- RP1: chromatin immunoprecipitation assay, inferred by curator [GTRD, TRRUST]; PMID 11593399, 29087512, 27924024
- SLC39A1: chromatin immunoprecipitation assay, inferred by curator [GTRD, TRRUST]; PMID 19026724, 29087512, 27924024
- PLAU (plasminogen activator, urokinase): chromatin immunoprecipitation assay, inferred by curator [GTRD, ReMap, TRRUST]; PMID 11776974, 29087512, 29126285, 27924024
- AQP3: chromatin immunoprecipitation assay, inferred by curator [GTRD, ReMap, TRED, TRRUST]; PMID 29126285, 18495115, 27924024, 17202159, 29087512
- F3: chromatin immunoprecipitation assay, inferred by curator [GTRD, ReMap, TRED]; PMID 29126285, 27924024, 17202159
- ERBB2 (erb-b2 receptor tyrosine kinase 2): chromatin immunoprecipitation assay, inferred by curator [GTRD, ReMap, TRED, TRRUST]; PMID 29126285, 10698518, 27924024, 17202159, 29087512
- CDC37: chromatin immunoprecipitation assay, inferred by curator [GTRD, ReMap, TRED]; PMID 29126285, 27924024, 17202159
- AREG: chromatin immunoprecipitation assay, inferred by curator [GTRD, ReMap, TRED]; PMID 29126285, 27924024, 17202159
- CELSR1: chromatin immunoprecipitation assay, inferred by curator [GTRD, TRED]; PMID 27924024, 17202159
- NR2F6: chromatin immunoprecipitation assay, inferred by curator [GTRD, ReMap, TRRUST]; PMID 27924024, 29087512, 29126285, 15955695
- BCKDHA: chromatin immunoprecipitation assay, inferred by curator [GTRD, ReMap, TRED]; PMID 29126285, 27924024, 17202159
- ACHE: chromatin immunoprecipitation assay, inferred by curator [GTRD, ReMap, TRED]; PMID 29126285, 27924024, 17202159
- ETV3 (ETS variant transcription factor 3): chromatin immunoprecipitation assay, inferred by curator [GTRD, ReMap, TRED, TRRUST]; PMID 29126285, 14754893, 27924024, 17202159, 29087512
- CD4: chromatin immunoprecipitation assay, inferred by curator [GTRD, TRED, TRRD_via_DoRothEA, TRRUST]; PMID 9765424, 11752324, 27924024, 17202159, 29087512
- BDKRB1: chromatin immunoprecipitation assay, inferred by curator [GTRD, TRED, TRRUST]; PMID 17202159, 27924024, 29087512, 10842322
- NR3C2: chromatin immunoprecipitation assay, inferred by curator [GTRD, ReMap, TRED]; PMID 29126285, 27924024, 17202159
- TH: chromatin immunoprecipitation assay, inferred by curator [GTRD, TRED, TRRUST]; PMID 17202159, 11108136, 29087512, 27924024
- SOX9: chromatin immunoprecipitation assay, inferred by curator [GTRD, ReMap, TRRUST]; PMID 29126285, 29087512, 17289023, 27924024
- FOXA1: chromatin immunoprecipitation assay, inferred by curator [GTRD, ReMap, TRRUST]; PMID 29126285, 29087512, 22577344, 27924024
- CYP19A1: chromatin immunoprecipitation assay, inferred by curator [GTRD, TRED, TRRUST]; PMID 15955695, 27924024, 16740737, 17202159, 29087512
- TPO: chromatin immunoprecipitation assay, inferred by curator [GTRD, TRED]; PMID 27924024, 17202159
- MITF: chromatin immunoprecipitation assay, inferred by curator [FANTOM4_via_DoRothEA, GTRD, KEGG_via_DoRothEA, ReMap, TRED, TRRUST]; PMID 29126285, 27899662, 12944398, 20211142, 27924024, 17202159 and 2 more
- GSTP1: chromatin immunoprecipitation assay, inferred by curator [GTRD, ReMap, TRED]; PMID 29126285, 27924024, 17202159
- ODC1: chromatin immunoprecipitation assay, inferred by curator [GTRD, ReMap, TRED, TRRUST]; PMID 29126285, 1356108, 27924024, 17202159, 29087512
- HLA-DOB: chromatin immunoprecipitation assay, inferred by curator [GTRD, KEGG_via_DoRothEA, ReMap, TRED, TRRUST]; PMID 29126285, 27899662, 12938212, 27924024, 17202159, 29087512

Transcription factor: CREB1 (cAMP responsive element binding protein 1)
